microRNA set: Snai1
Species: Rattus norvegicus
Database: miEAA, miRTarBase mature

microRNAs (1):
- rno-miR-203a-3p
